C1orf109
Homo sapiens, miEAA, miRTarBase mature

microRNAs (30):
- hsa-miR-1185-5p
- hsa-miR-1224-5p
- hsa-miR-1251-3p
- hsa-miR-1255a
- hsa-miR-1255b-5p
- hsa-miR-125b-5p
- hsa-miR-1299
- hsa-miR-1322
- hsa-miR-152-5p
- hsa-miR-181a-5p
- hsa-miR-3605-5p
- hsa-miR-3679-5p
- hsa-miR-3915
- hsa-miR-432-3p
- hsa-miR-4436b-3p
- hsa-miR-4480
- hsa-miR-4632-5p
- hsa-miR-4689
- hsa-miR-4782-5p
- hsa-miR-5004-3p
- hsa-miR-5093
- hsa-miR-516b-5p
- hsa-miR-5706
- hsa-miR-6128
- hsa-miR-6735-5p
- hsa-miR-6744-5p
- hsa-miR-6858-5p
- hsa-miR-6879-5p
- hsa-miR-7843-5p
- hsa-miR-875-3p
